Amifostine
Homo sapiens, Harmonizome dataset CTD Gene-Chemical Interactions

An organic thiophosphate that is the S-phospho derivative of 2-[(3-aminopropyl)amino]ethanethiol. A prodrug for the free thiol, WR-1065, which is used as a cytoprotectant in cancer chemotherapy and radiotherapy. (Chemical Entities of Biological Interest Ontology, CHEBI_2636)

Link: http://ctdbase.org/detail.go?type=chem&acc=D004999
Set type: chemical
Association: gene-chemical associations by manual literature curation
Measurement: association by literature curation

Genes (11):
CASP3, CDK1, CDKN1A, IL6, MAPK14, MPO, MYL2, NFKBIA, PCNA, RELA, TP53
